Organism: Homo sapiens
Source: Harmonizome dataset GeneRIF Biological Term Annotations
Set type: biological term
Association: gene-biological term associations from literature-supported statements describing functions of genes
Measurement: association by literature curation

Genes (60):
ABCA4 AIPL1 ARR3 BDNF CABP4 CDC42 CDHR1 CEP290 CFAP418 CHM CLRN1 CNGA3 CNGB3 EFNA5 FGF2 GNB4 GUCA1A GUCY2D IMPDH1 IQCB1 KCNV2 KIAA1191 LIMK1 MAPK10 MDM2
MFSD8 NR2E3 NRL OPN1LW OPN1MW OPN1SW OXTR P2RX7 PDE6C PDE6H PITPNM3 PLXNB1 POC1B PREX1 PRPF8 PRPH2 PTK2 RAB11FIP1 RASA1 RB1 RBP3 RDH5 RHO RLBP1 RNF6
RPE65 RPGR RS1 SEMA4D SLC24A2 STMN2 THRB TULP1 VSX1 ZBED4

Gene list: cone
A mass of ovule-bearing or pollen-bearing scales or bracts in trees of the pine family or in cycads that are arranged usually on a somewhat elongated axis. (BRENDA Tissue and Enzyme Source Ontology, BTO_0000280)
